Organism: Homo sapiens
Source: Enrichr library Rummagene kinases
Set type: gene sets mined from supplementary tables of open-access papers
Resource: https://rummagene.com/

Genes (90):
- ALK (ALK receptor tyrosine kinase)
- APC (APC regulator of Wnt signaling pathway)
- ATM (ATM serine/threonine kinase)
- BAP1 (BRCA1 associated deubiquitinase 1)
- BARD1 (BRCA1 associated RING domain 1)
- BLM (BLM RecQ like helicase)
- BMPR1A (bone morphogenetic protein receptor type 1A)
- BRCA1 (BRCA1 DNA repair associated)
- BRCA2 (BRCA2 DNA repair associated)
- BRIP1 (BRCA1 interacting DNA helicase 1)
- CDC73 (cell division cycle 73)
- CDH1 (cadherin 1)
- CDK4 (cyclin dependent kinase 4)
- CDKN2A (cyclin dependent kinase inhibitor 2A)
- CEBPA (CCAAT enhancer binding protein alpha)
- CHEK2 (checkpoint kinase 2)
- CTR9 (CTR9 component of Paf1/RNA polymerase II complex)
- DICER1 (dicer 1, ribonuclease III)
- EGFR (epidermal growth factor receptor)
- EPCAM (epithelial cell adhesion molecule)
- ERBB2 (erb-b2 receptor tyrosine kinase 2)
- ERCC3 (ERCC excision repair 3, TFIIH core complex helicase subunit)
- ETV6 (ETS variant transcription factor 6)
- FANCA (FA complementation group A)
- FANCC (FA complementation group C)
- FH (fumarate hydratase)
- FLCN (folliculin)
- GATA2 (GATA binding protein 2)
- GREM1 (gremlin 1, DAN family BMP antagonist)
- HOXB13 (homeobox B13)
- HRAS (HRas proto-oncogene, GTPase)
- KIT (KIT proto-oncogene, receptor tyrosine kinase)
- KRAS (KRas proto-oncogene, GTPase)
- LZTR1 (leucine zipper like post translational regulator 1)
- MAX (MYC associated transcriptional regulator X)
- MEN1 (menin 1)
- MET (MET proto-oncogene, receptor tyrosine kinase)
- MITF (melanocyte inducing transcription factor)
- MLH1 (mutL homolog 1)
- MSH2 (mutS homolog 2)
- MSH3 (mutS homolog 3)
- MSH6 (mutS homolog 6)
- MUTYH (mutY DNA glycosylase)
- NBN (nibrin)
- NF1 (neurofibromin 1)
- NF2 (NF2, moesin-ezrin-radixin like (MERLIN) tumor suppressor)
- NRAS (NRAS proto-oncogene, GTPase)
- NTHL1 (nth like DNA glycosylase 1)
- PALB2 (partner and localizer of BRCA2)
- PAX5 (paired box 5)
- PDGFRA (platelet derived growth factor receptor alpha)
- PHOX2B (paired like homeobox 2B)
- PMS2 (PMS1 homolog 2, mismatch repair system component)
- POLD1 (DNA polymerase delta 1, catalytic subunit)
- POLE (DNA polymerase epsilon, catalytic subunit)
- PTCH1 (patched 1)
- PTEN (phosphatase and tensin homolog)
- RAD51 (RAD51 recombinase)
- RAD51B (RAD51 paralog B)
- RAD51C (RAD51 paralog C)
- RAD51D (RAD51 paralog D)
- RB1 (RB transcriptional corepressor 1)
- RECQL (RecQ like helicase)
- REST (RE1 silencing transcription factor)
- RET (ret proto-oncogene)
- RTEL1 (regulator of telomere elongation helicase 1)
- RUNX1 (RUNX family transcription factor 1)
- SDHA (succinate dehydrogenase complex flavoprotein subunit A)
- SDHAF2 (succinate dehydrogenase complex assembly factor 2)
- SDHB (succinate dehydrogenase complex iron sulfur subunit B)
- SDHC (succinate dehydrogenase complex subunit C)
- SDHD (succinate dehydrogenase complex subunit D)
- SMAD3 (SMAD family member 3)
- SMAD4 (SMAD family member 4)
- SMARCA4 (SWI/SNF related BAF chromatin remodeling complex subunit ATPase 4)
- SMARCB1 (SWI/SNF related BAF chromatin remodeling complex subunit B1)
- SMARCE1 (SWI/SNF related BAF chromatin remodeling complex subunit E1)
- STK11 (serine/threonine kinase 11)
- SUFU (SUFU negative regulator of hedgehog signaling)
- TERT (telomerase reverse transcriptase)
- TGFBR1 (transforming growth factor beta receptor 1)
- TGFBR2 (transforming growth factor beta receptor 2)
- TMEM127 (transmembrane protein 127)
- TP53 (tumor protein p53)
- TRIP13 (thyroid hormone receptor interactor 13)
- TSC1 (TSC complex subunit 1)
- TSC2 (TSC complex subunit 2)
- VHL (von Hippel-Lindau tumor suppressor)
- WT1 (WT1 transcription factor)
- YAP1 (Yes1 associated transcriptional regulator)

Gene set: PMC9807588-41698 2022 342 MOESM1 ESM.docx-0-GERMLINE MSK-IMPACT 90-GENE VERSION SIK1
Study: PMC9807588
